# tRNA pseudouridine synthesis (GO:0031119)

Organism: Mus musculus
Source: miEAA, GO Annotations indirect mature

microRNAs (10):
- mmu-miR-1199-5p
- mmu-miR-124-3p
- mmu-miR-3087-3p
- mmu-miR-342-3p
- mmu-miR-3085-3p
- mmu-miR-5124a
- mmu-miR-3064-5p
- mmu-miR-199a-5p
- mmu-miR-129-2-3p
- mmu-miR-129-1-3p
